# telomere tethering at nuclear periphery (GO:0034398)

Organism: Mus musculus
Source: miEAA, GO Annotations indirect mature

microRNAs (1):
- mmu-miR-181a-5p
